# interleukin-33-mediated signaling pathway

Organism: Mus musculus
Source: Gene Ontology annotations
Aspect: biological process
Evidence codes: IBA biological aspect of ancestor; IDA direct assay; IEA electronic annotation; IMP mutant phenotype; ISO sequence orthology

The series of molecular signals initiated by interleukin-33 binding to its receptor on the surface of a target cell, and ending with the regulation of a downstream cellular process, e.g. transcription.

Genes annotated directly (8):
- Il1rap (interleukin 1 receptor accessory protein): acts upstream of or within, ISO | involved in, IMP PMID:17675517; IMP PMID:18003919; IEA; ISO
- Il1rl1 (interleukin 1 receptor-like 1): acts upstream of or within, ISO | involved in, IBA; IEA; ISO
- Il33 (interleukin 33): acts upstream of or within, ISO | involved in, IDA PMID:26936882
- Irak1 (interleukin-1 receptor-associated kinase 1): acts upstream of or within, ISO | involved in, ISO
- Irak4 (interleukin-1 receptor-associated kinase 4): acts upstream of or within, ISO | involved in, IEA; ISO
- Map3k7 (mitogen-activated protein kinase kinase kinase 7): involved in, IEA; ISO
- Myd88 (myeloid differentiation primary response gene 88): acts upstream of or within, ISO | involved in, IEA; ISO
- Traf6 (TNF receptor-associated factor 6): acts upstream of or within, ISO | involved in, IEA; ISO

Identifier: GO:0038172
Synonyms: IL-33-mediated signaling pathway; IL33 signaling pathway; interleukin-33-mediated signalling pathway
Parent terms: is a cytokine-mediated signaling pathway
